Transcription factor: NR2C1 (nuclear receptor subfamily 2 group C member 1)
Species: Homo sapiens
Database: ChEA3 tissue library, ovary
Content: genes co-expressed with the factor in samples of this tissue

Co-expressed genes (300):
RPAP3, MFF, YARS2, FAR1, CDC27, IBTK, U2SURP, ABHD3, DNM1L, XRCC4, SMARCE1, CIBAR1, RP11-927P21.8, API5, TBK1, TCP1, CAPRIN2, MTRF1L, AP3S1, B3GLCT, CDK17, NUP58, NAP1L1, RHOT1, TLCD4-RWDD3,
ZC3H7A, PSMA1, NEDD1, B4GALT6, MANEA, COPB1, FBXO30, AGPS, NPIPP1, C19orf18, KTN1, S100A4, FANCL, ORMDL1, SH3GL3, SLC71A2, RP11-382A20.3, RRAS2, BLTP3B, DNAJC21, RAD17, VDAC1, FMNL2, VEZT, MTERF3,
ZDHHC6, KIF18A, C18orf54, ST13, YES1, CBX1, GGNBP2, PTPN11, COX5BP2, SHTN1, ZFP69, MICU3, NAA35, HNRNPDL, SCYL2, PPHLN1, CCT2, SMC3, HAUS1, RBL1, SPART, NAE1, TOP2A, SF3B1, SMC2,
MELK, DHX32, C10orf88, EEF1AKMT2, CEBPZ, CLTC, ESD, SKA3, SLK, BTBD10, RWDD3, PARPBP, TRAPPC13, BLMH, TWF1, DENR, SETD9, NUF2, SNAPC1, VAMP7, RP11-111K18.1, DCLRE1A, LTA4H, SRSF10, HSPD1,
FBXO5, ERBIN, POLE2, E2F7, SASS6, SUMO2, BNIP3P15, PPP2CA, OSBPL8, THOC1, AC132008.1, UBE2A, NRDC, NUS1, KIF3A, CLIP4, CSTF3, AC011043.1, MIEN1, CEP55, STMN1P1, RP11-564D11.3, SSB, SNX5, HMGB1,
SUZ12, PBK, NCAPG, AL590762.7, RPF2, LIN9, KRR1, ABCB10, BNIP2, CUL3, BTBD1, CCDC59, PPP1CC, SEPTIN7, TEFM, PAXBP1, DLG1, BUB1B, PGBD1, NIFK, RIOX2, DPY19L1, KPNB1, CCDC68, DYNC1LI2,
NPPA, IGKV1OR-2, COX11, MSH2, KNL1, DDX1, METTL4, HSPA4, LRRC66, BTAF1, ADNP2, HCFC2, AC009120.3, SMC4, MMADHC, ASPM, YOD1, CCNT1, KIF14, LARP4, ARHGAP11A, RP11-21I4.3, RP11-927P21.9, MRPL40P1, WASHC4,
RP11-235D19.4, ZKSCAN8P1, SACS, ANLN, CERS2, HAT1, MTDH, HDDC2, RP13-104F24.3, RP11-49K24.5, GGH, TBCE, DNA2, PI4K2B, RMP64, DIMT1, IARS1, CDK7, NUP107, USP47, FEZ2, PSMD12, CEP295, SEC61A2, ASF1A,
MCMBP, PSMG2, METAP2, SRPK1, DDX50, NOL8, DST, GNG10, ALX1, THOC2, CD70, GAS2L3, HELLS, SNX3, INTS8, RPS23P3, CAB39, CEP78, CDCA2, CKAP5, EEA1, RP11-213G2.5, TTK, GTF2H2C_2, MTX3,
SUV39H2, DHX40, METAP1D, AGFG1, HPF1, AP3B1, FAM149B1, CTD-2583A14.1, METTL23, RP11-467L13.4, MND1, SPDL1, DPP8, CCNC, ECHDC1, ERGIC2, ALG6, CSE1L, ERCC6L, MSTN, ATG5, XRCC5, AHCTF1, LYSMD3, GOPC,
LTV1, IPO11, CGGBP1, MYBL1, UTP20, RP11-7F17.1, AC009963.3, TARS1, ANO6, KIF11, XPOT, GTF2H1, TSN, DHX15, NBN, ACSL3, RP11-242D8.2, PDS5A, RTN4, RB1, GULP1, ATP1B3, LLNLF-191C12.1, DENND5B, DDX42,
NUP50, AP3M1, SMARCAD1, EXOC5, STRADB, LDHA, ZNF84, RP11-392E22.5, TDRD7, BAG2, HAUS1P1, SNX16, LEO1, AGPAT4, IFNE, TTBK2, CPSF4L, GPBP1, FASTKD1, EIF5, IKBIP, VMP1, CARNMT1, NUP37, RP11-686D22.3
